# abnormal S-shaped body morphology

Organism: Mus musculus
Source: Mouse Genome Informatics, Mammalian Phenotype annotations of single-gene genotypes

any structural anomaly of the successor of the comma-shaped body that contributes to the morphogenesis of the nephron

Genes whose perturbation gives this phenotype (2):
- Arhgap35 (Rho GTPase activating protein 35): Arhgap35<m1Bchd>/Arhgap35<m1Bchd> PMID:26859289
- Dspp (dentin sialophosphoprotein): Dspp<tm1Kul>/Dspp<tm1Kul> PMID:16937369

Identifier: MP:0012026
Synonyms: abnormal SSB morphology; abnormal stage II nephron morphology
Parent terms: is a abnormal nephron morphogenesis
